Disease: background diabetic retinopathy
Species: Danio rerio
Database: Alliance of Genome Resources disease annotations
Description: This is the earliest stage of diabetic retinopathy, which involves damaged blood vessels in the retina beginning to leak extra fluid and small amounts of blood into the eye.
Identifier: DOID:13208
Synonyms: BDR; non proliferative diabetic retinopathy; nonproliferative diabetic retinopathy; NPDR
Parent terms: is a diabetic retinopathy
Child terms with annotated genes: severe nonproliferative diabetic retinopathy (1)
Evidence codes: IEA electronic annotation

Associated genes (5):
- cat (catalase): marker via orthology, IEA based on CAT (Hsa)
- flt1 (fms related receptor tyrosine kinase 1): marker via orthology, IEA based on FLT1 (Hsa)
- map3k8 (mitogen-activated protein kinase kinase kinase 8): marker via orthology, IEA based on MAP3K8 (Hsa)
- pdgfba (platelet derived growth factor subunit Ba): marker via orthology, IEA based on PDGFB (Hsa)
- pdgfbb (platelet derived growth factor subunit Bb): marker via orthology, IEA based on PDGFB (Hsa)

Further genes annotated to more specific terms (1):
- pdgfrb (platelet-derived growth factor receptor, beta polypeptide)
